microRNA set: RP11-324H6.5
Species: Homo sapiens
Database: miEAA, NPInter mature

microRNAs (1):
- hsa-miR-106a-3p
